Gene set: B3GAT2
Species: Homo sapiens
Database: Harmonizome dataset Pathway Commons Protein-Protein Interactions
Description: beta-1,3-glucuronyltransferase 2. The product of this gene is a transmembrane protein belonging to the glucuronyltransferase family, and catalyzes the transfer of a beta-1,3 linked glucuronic acid to a terminal galactose in different glycoproteins or glycolipids containing a Gal-beta-1-4GlcNAc or Gal-beta-1-3GlcNAc residue. The encoded protein is involved in the synthesis of the human natural killer-1 (HNK-1) carbohydrate epitope, a sulfated trisaccharide implicated in cellular migration and adhesion in the nervous system. [provided by RefSeq, Jul 2008] (NCBI Entrez Gene Database, 135152)
Link: http://www.ncbi.nlm.nih.gov/gene/135152
Set type: interacting protein
Association: protein-protein associations from low-throughput or high-throughput protein-protein interaction data
Measurement: association by data aggregation

Genes (19):
AGRN, BCAN, BGN, CSPG4, CSPG5, DCN, GPC1, GPC2, GPC3, GPC4, GPC5, GPC6, HSPG2, NCAN, SDC1, SDC2, SDC3, SDC4, VCAN
